Organism: Homo sapiens
Source: Harmonizome dataset GeneRIF Biological Term Annotations
Set type: biological term
Association: gene-biological term associations from literature-supported statements describing functions of genes
Measurement: association by literature curation

Genes (11):
- ANKK1 (ankyrin repeat and kinase domain containing 1)
- CYP2D6 (cytochrome P450 family 2 subfamily D member 6 (gene/pseudogene))
- DRD2 (dopamine receptor D2)
- HTR1A (5-hydroxytryptamine receptor 1A)
- HTR2C (5-hydroxytryptamine receptor 2C)
- HTR3A (5-hydroxytryptamine receptor 3A)
- HTR3B (5-hydroxytryptamine receptor 3B)
- HTR3C (5-hydroxytryptamine receptor 3C)
- HTR3D (5-hydroxytryptamine receptor 3D)
- HTR3E (5-hydroxytryptamine receptor 3E)
- UGT2B7 (UDP glucuronosyltransferase family 2 member B7)

Set: haloperidol
A compound composed of a central piperidine structure with hydroxy and p-chlorophenyl substituents at position 4 and an N-linked p-fluorobutyrophenone moiety. (Chemical Entities of Biological Interest Ontology, CHEBI_5613)
